microRNA set: AP001505.9
Species: Homo sapiens
Database: miEAA, NPInter mature

microRNAs (1):
- hsa-miR-106a-3p
